Set: USP39
Species: Homo sapiens
Database: Enrichr library Enrichr Submissions TF-Gene Coocurrence
Set type: genes that most often occur with a transcription factor in gene lists submitted by users
Resource: http://amp.pharm.mssm.edu/Enrichr

Genes (299):
KPNA2, PHB1, KPNB1, HSPA8, PPA1, RCC1, ENO1, AURKB, PSMD12, RPS3, HNRNPM, RPS11, C1QBP, EIF4A1, RPL8, SERBP1, HNRNPF, PSMC3, TRA2B, MCM4, PSMA7, FANCA, CTDSP2, NUCLEOLIN, NUP107,
NPM1, HNRNPL, PSMA3, SNRNP40, PRMT5, H2AZ1, AURKA, STIP1, ACTB, PRC1, HSPD1, FBL, EIF3A, ERH, GAPDH, HDGF, TRAF3, TPX2, EIF3G, NUP93, NCAPH, ALYREF, CELSR1, ATP5F1B, MCM2,
XPO1, NOP2, TRIM28, DNPEP, HMGA1, MCM5, SRSF3, FARSB, SNRNP70, PABPC1, RUVBL1, U2AF1, BIRC5, LMNB1, MAD2L1, TFRC, FKBP4, EIF6, PSMB5, RAN, PSMD14, RPL3, ETF1, RNPS1, RRM1,
HSP90AA1, DDOST, PSMC4, SRM, SF3B1, ILF2, EEF2, HNRNPC, DDX21, PSMB3, PXDN, NCOA3, RPS6, MRTO4, HMGB2, POLR2D, DDX39A, PSMD3, RFC3, PCNA, UTP4, RPA1, RPL31, RPL27, CCT6A,
DDR2, U2AF2, SMC2, SF3B2, CCNA2, EIF5A, MCM7, PSMD11, BRIX1, LRRC59, STMN1, DHX15, PSMD1, ATP5F1A, EIF3B, MCM6, CHEK2, TUBB, PUF60, VIM, HNRNPU, EFTUD2, MRPS7, PSMA5, NOLC1,
HSPH1, TOP1, ANXA2, NCBP1, RUVBL2, HNRNPAB, GNL3, USP10, NAT10, SRSF1, WDR43, CSE1L, MRPS12, RACK1, HSP90AB1, FEN1, RFC4, SRSF7, PHGDH, RPN1, ALDOA, HSPA5, HSPA9, HNRNPA2B1, EIF4A3,
CCT5, NOP58, PRPF8, EBNA1BP2, DTYMK, EIF2S1, IPO5, GARS1, AHCY, CCT4, RPL4, RSL1D1, HNRNPA1, EIF4G1, HOOK1, PKM, PRMT1, EZH2, NAP1L1, CTPS1, PSMD7, IARS1, RRM2, TARS1, NSUN2,
RPS24, NCAPG, HNRNPH1, MYBBP1A, HNRNPK, RANGAP1, SNRPF, BHLHE40, GART, CCNB1, EIF3D, RPL7A, LDHA, SNRPA1, SNRPD1, YWHAZ, NUDC, SFPQ, TCP1, SNRPB, CCT3, POLR1B, SRRT, ACTL6A, NME1,
CCT8, MSH6, CDC5L, VCP, PITRM1, MAT2A, RPLP0, CDK1, RANBP1, SET, SF3B3, EIF5, ASNS, PGK1, RARS1, CCT2, NOP56, TOP2A, ITM2C, NCAPD2, YARS1, MARS1, DDX5, SNRPD3, PSME3,
PRPF19, EIF3I, LMNA, PRNP, PA2G4, RPS2, PPM1G, RPL13, PSMB2, IMPDH2, DHX9, PSMC2, CDC20, ILF3, MATR3, RPS14, NHP2, XRCC6, RRP12, PLK1, SHMT2, KHSRP, UTP18, RPL27A, CCT7,
NASP, MTHFD2, SRSF2, GTPBP4, RBM39, SNU13, PCBP1, MCM3, LRIG1, RFC5, MTHFD1, SAE1, RBBP4, HNRNPD, G3BP1, NUP205, PKN1, SMC4, SSRP1, GPI, ATIC, FLNB, PARP1, PSMC5, TUBA1B,
DDX18, POLR1G, SF3A3, TMPO, DNMT1, RPL12, HSPA4, SNRPD2, PDPK1, TPI1, PTBP1, HOOK2, PHB2, KARS1, SNRNP200, RACGAP1, HDAC1, YBX1, EIF2S2, DKC1, APEX1, RFC2, EPRS1, PSMD2
